# exoribonuclease II activity

Organism: Mus musculus
Source: Gene Ontology annotations
Aspect: molecular function
Evidence codes: IEA electronic annotation; ISO sequence orthology; ISS sequence or structural similarity

Catalysis of the reaction: RNA + H2O = 5'-phosphomononucleotides. Cleaves RNA in the 3' to 5' direction.

Genes annotated directly (4):
- Dis3l (DIS3 like exosome 3'-5' exoribonuclease): enables, IEA; ISS; ISO
- Eri1 (exoribonuclease 1): enables, IEA; ISS; ISO
- Helz2 (helicase with zinc finger 2, transcriptional coactivator): enables, IEA; ISS; ISO
- Isg20 (interferon-stimulated protein): enables, IEA

Identifier: GO:0008859
Synonyms: RNase II activity
Parent terms: is a 3'-5'-RNA exonuclease activity
